familial adult myoclonic epilepsy 5
Xenopus laevis, Alliance of Genome Resources disease annotations

A familial adult myoclonic epilepsy characterized by onset of seizures in adolescence, followed by the development of cortical myoclonic tremor that has material basis in homozygous or compound heterozygous mutation in the CNTN2 gene on chromosome 1q32.1.

Identifier: DOID:0111691
Synonyms: early-onset epilepsy 5 with or without developmental delay; FAME5; familial cortical myoclonic tremor and epilepsy 5; familial cortical myoclonic tremor with epilepsy 5; FCMTE5
Parent terms: is a autosomal recessive disease; is a familial adult myoclonic epilepsy
Evidence codes: IEA electronic annotation

Associated genes (1):
- cntn2.L (contactin 2 L homeolog): implicated via orthology, IEA based on CNTN2 (Hsa)
